Organism: Homo sapiens
Source: Probes & Drugs

Targets (4):
- ALDH1A1 (aldehyde dehydrogenase 1 family member A1): biochemical pActivity 4.55
- GAA (alpha glucosidase): biochemical pActivity 4.4
- SNCA (synuclein alpha): biochemical pActivity 9.05
- TSHR (thyroid stimulating hormone receptor): biochemical pActivity 4.4

Compound: PD225912
